Organism: Mus musculus
Source: Gene Ontology annotations
Aspect: cellular component
Further genes annotated only to more specific terms: 516
Evidence codes: IBA biological aspect of ancestor; IDA direct assay; IEA electronic annotation; ISO sequence orthology; ISS sequence or structural similarity

Genes annotated directly (84):
- Abcb11 (ATP-binding cassette, sub-family B member 11): located in, IDA (part of liver) PMID:15040800; IDA (part of intestine) PMID:15040800
- Abcg5 (ATP binding cassette subfamily G member 5): located in, IDA (part of liver) PMID:15040800; IDA (part of intestine) PMID:15040800
- Actg1 (actin, gamma, cytoplasmic 1): located in, IDA PMID:29891944
- Acvr1 (activin A receptor, type 1): located in, IDA PMID:10704880; IDA PMID:11290335
- Adgrf5 (adhesion G protein-coupled receptor F5): located in, IDA (part of ciliated epithelial cell; part of bronchiole epithelium) PMID:23590306; IDA (part of pulmonary alveolar type 1 cell) PMID:23590306; IDA (part of pulmonary alveolar type 2 cell) PMID:23590306
- Afdn (afadin, adherens junction formation factor): located in, IDA (part of eye) PMID:10704870
- Amn (amnionless): located in, IDA (part of endodermal cell; part of primitive endoderm) PMID:15342463
- App (amyloid beta precursor protein): located in, IDA (part of neurecto-epithelial cell; part of cerebral cortex ventricular layer) PMID:15561424
- Atp6v0a4 (ATPase, H+ transporting, lysosomal V0 subunit A4): located in, IDA (part of renal cortex) PMID:11495928; IDA (part of ductus deferens) PMID:11495928; IDA (part of renal medulla) PMID:11495928; IDA (part of epididymis) PMID:11495928; 4 more
- Btd (biotinidase): located in, IDA (part of ciliated epithelial cell; part of organ of Corti) PMID:16107307
- Bysl (bystin-like): located in, IDA (part of epithelial cell; part of endometrium luminal epithelium) PMID:17055491
- C5ar2 (complement component 5a receptor 2): located in, ISS; ISO
- Ca2 (carbonic anhydrase 2): is active in, IBA | located in, ISO; IEA
- Cd36 (CD36 molecule): located in, IDA PMID:16276419; ISO
- Cdc42 (cell division cycle 42): located in, IDA (part of neuron) PMID:16892058
- Cdh1 (cadherin 1): located in, IDA (part of epithelial cell; part of cerebral cortex) PMID:14758363
- Cdh2 (cadherin 2): is active in, IBA
- Cetn2 (centrin 2): located in, IDA PMID:29891944
- Chl1 (cell adhesion molecule L1-like): located in, IDA (part of pyramidal neuron; part of occipital cortex) PMID:15504324
- Clcn5 (chloride channel, voltage-sensitive 5): located in, IDA PMID:14675051; ISO
- Crb1 (crumbs family member 1, photoreceptor morphogenesis associated): is active in, IDA (part of epithelial cell; part of retina) PMID:25636444; IDA (part of epithelial cell; part of lens) PMID:25636444; IDA (part of lens fiber cell; part of lens) PMID:25636444
- Crb2 (crumbs family member 2): is active in, IDA (part of epithelial cell; part of retina) PMID:25636444; IDA (part of epithelial cell; part of lens) PMID:25636444; IDA (part of lens fiber cell; part of lens) PMID:25636444
- Crb3 (crumbs family member 3): located in, IDA PMID:24191021
- Ctnnb1 (catenin beta 1): located in, IDA (part of epithelial cell; part of cerebral cortex) PMID:14758363; IDA (part of CNS neuron (sensu Vertebrata); part of corpus striatum) PMID:15037549; IDA (part of neurecto-epithelial cell; part of neural tube) PMID:16249236; IDA PMID:23863479
- Ctsl (cathepsin L): colocalizes with, ISS | located in, ISO
- Cubn (cubilin): located in, IDA (part of natural killer cell; part of uterus) PMID:11856751; IDA (part of endodermal cell; part of primitive endoderm) PMID:15342463; IDA (part of neurecto-epithelial cell; part of neural ectoderm) PMID:15616221
- Dchs1 (dachsous cadherin related 1): located in, IDA (part of cerebral cortex) PMID:19506035
- Dvl2 (dishevelled segment polarity protein 2): located in, IDA (part of epithelial cell; part of stomach) PMID:19300477
- Dync2h1 (dynein cytoplasmic 2 heavy chain 1): located in, IDA PMID:12802074; ISO
- Dync2li1 (dynein cytoplasmic 2 light intermediate chain 1): located in, IDA PMID:12802074
- Eda (ectodysplasin-A): located in, IDA PMID:12629675
- Edar (ectodysplasin-A receptor): located in, IDA (part of epithelial cell; part of submandibular gland epithelium) PMID:12629675
- Emp2 (epithelial membrane protein 2): located in, IDA PMID:16487956
- Enpep (glutamyl aminopeptidase): located in, IDA (part of columnar/cuboidal epithelial cell; part of mature renal corpuscle) PMID:16286663; IDA (part of podocyte; part of mature renal corpuscle) PMID:16286663
- Epb41l4b (erythrocyte membrane protein band 4.1 like 4b): is active in, IBA | located in, ISO
- Ezr (ezrin): is active in, IBA | located in, IDA (part of trachea epithelium) PMID:14996907; IDA (part of glomerular tuft) PMID:9890997; IDA (part of renal proximal tubule) PMID:9890997; IEA; 1 more
- Fap (fibroblast activation protein): located in, IDA (part of epithelial cell; part of trunk somite) PMID:24038871
- Fat4 (FAT atypical cadherin 4): located in, IDA (part of cerebral cortex) PMID:19506035; IEA
- Frmpd2 (FERM and PDZ domain containing 2): is active in, IBA
- Fzd3 (frizzled class receptor 3): located in, IDA (part of auditory hair cell; part of organ of Corti) PMID:16495441; IDA (part of cochlear outer hair cell; part of organ of Corti) PMID:16687519; IDA (part of epithelial cell; part of stomach) PMID:19300477
- Fzd6 (frizzled class receptor 6): located in, IDA (part of auditory hair cell; part of organ of Corti) PMID:16495441
- Homer1 (homer scaffolding protein 1): located in, IDA (part of pancreatic acinar cell; part of pancreatic acinus) PMID:12860966
- Homer2 (homer scaffolding protein 2): located in, IDA (part of pancreatic acinar cell; part of pancreatic acinus) PMID:12860966
- Ifitm3 (interferon induced transmembrane protein 3): located in, IDA (part of epithelial cell; part of mouse) PMID:23639725
- Irf6 (interferon regulatory factor 6): is active in, IDA PMID:19527266
- Itga8 (integrin alpha 8): located in, IDA PMID:10742111
- Jag1 (jagged 1): located in, IDA PMID:15821257
- Kcnq1 (potassium voltage-gated channel, subfamily Q, member 1): is active in, IDA PMID:16896189
- Kncn (kinocilin): located in, IDA (part of auditory hair cell; part of organ of Corti) PMID:15855039
- Ldlr (low density lipoprotein receptor): located in, IDA (part of obsolete absorptive cell; part of ileum) PMID:22848640
- Lgmn (legumain): located in, IDA PMID:12775715
- Lrp2 (low density lipoprotein receptor-related protein 2): located in, IDA (part of endodermal cell; part of primitive endoderm) PMID:15342463; IDA (part of neurecto-epithelial cell; part of neural ectoderm) PMID:15616221; IDA (part of extraembryonic visceral endoderm) PMID:24586199
- Mpdz (multiple PDZ domain crumbs cell polarity complex component): is active in, IBA
- Msn (moesin): is active in, IBA | located in, IDA (part of glomerular tuft) PMID:9890997; IDA (part of renal proximal tubule) PMID:9890997; IEA; ISO
- Myl12b (myosin, light chain 12B, regulatory): located in, IDA (part of epithelial cell; part of cerebral cortex) PMID:15037549
- Nedd1 (neural precursor cell expressed, developmentally down-regulated gene 1): located in, IDA (part of cochlea) PMID:18239929
- Nf2 (neurofibromin 2): is active in, IBA | located in, IDA PMID:23863479
- Nherf1 (NHERF family PDZ scaffold protein 1): located in, IDA (part of trachea epithelium) PMID:14996907
- Nherf4 (NHERF family PDZ scaffold protein 4): located in, IDA PMID:11099500; ISO
- Nin (ninein): located in, IDA (part of epithelial cell; part of embryo) PMID:19841136
- Numb (NUMB endocytic adaptor protein): located in, IDA PMID:12361975; ISO
- Ooep (oocyte expressed protein): located in, IDA PMID:18191828
- P2rx4 (purinergic receptor P2X, ligand-gated ion channel 4): located in, IDA (part of outer medullary collecting duct) PMID:17560948; IDA (part of inner medullary collecting duct) PMID:17560948
- Pals1 (protein associated with LIN7 1, MAGUK family member): is active in, IDA (part of lens fiber cell; part of lens) PMID:25636444
- Pard6b (par-6 family cell polarity regulator beta): located in, IDA (part of early embryonic cell (metazoa); part of compacted morula) PMID:15950600; IDA (part of trophectodermal cell; part of trophectoderm) PMID:15950600; IDA (part of blastocyst) PMID:34166821
- Patj (PATJ, crumbs cell polarity complex component): is active in, IDA (part of epithelial cell; part of retina) PMID:25636444; IDA (part of epithelial cell; part of lens) PMID:25636444; IDA (part of lens fiber cell; part of lens) PMID:25636444; IBA | located in, IDA (part of epithelial cell; part of cerebral cortex) PMID:14758363
- Pcm1 (pericentriolar material 1): located in, IDA (part of blastoderm cell; part of early embryo) PMID:22333836
- Plat (plasminogen activator, tissue): located in, IDA (part of epithelial cell; part of lens pit) PMID:15978259
- Prkca (protein kinase C, alpha): located in, IDA PMID:23863479
- Prkci (protein kinase C, iota): located in, IDA (part of epithelial cell; part of cerebral cortex) PMID:14758363
- Rdx (radixin): is active in, IBA | located in, IDA (part of glomerular tuft) PMID:9890997; IDA (part of renal proximal tubule) PMID:9890997
- Reep6 (receptor accessory protein 6): located in, IDA PMID:23284756
- Serpinb5 (serine (or cysteine) peptidase inhibitor, clade B, member 5): is active in, IDA PMID:19527266
- Shroom3 (shroom family member 3): located in, IDA (part of neurecto-epithelial cell; part of neural tube) PMID:16249236
- Slc4a9 (solute carrier family 4, sodium bicarbonate cotransporter, member 9): located in, IDA (part of ependymal cell; part of 3rd ventricle choroid plexus) PMID:14592810; ISS (part of ependymal cell; part of 3rd ventricle choroid plexus) PMID:14592810
- Slc7a11 (solute carrier family 7 (cationic amino acid transporter, y+ system), member 11): located in, IDA (part of CNS neuron (sensu Vertebrata); part of cerebral cortex) PMID:16399997
- Specc1 (sperm antigen with calponin homology and coiled-coil domains 1): located in, IDA (part of compacted morula; part of blastocyst) PMID:34166821
- Spp1 (secreted phosphoprotein 1): located in, IDA (part of duct epithelial cell; part of pancreas) PMID:16518820; IDA (part of duct epithelial cell; part of ventral pancreatic duct) PMID:16518820; IDA (part of duct epithelial cell; part of dorsal pancreatic duct) PMID:16518820
- Svbp (small vasohibin binding protein): is active in, IBA | located in, ISO
- Tjp1 (tight junction protein 1): located in, IDA PMID:23434913; IDA (part of trophoblast cell; part of chondrocranium cartilage condensation) PMID:23610556; IDA PMID:23863479; IDA (part of epithelial cell) PMID:24191021; 1 more
- Tomt (transmembrane O-methyltransferase): located in, IDA PMID:28504928
- Tubg1 (tubulin, gamma 1): located in, IDA (part of epithelial cell) PMID:15958512
- Usp9x (ubiquitin specific peptidase 9, X chromosome): located in, IDA (part of eye) PMID:10704870
- Vamp7 (vesicle-associated membrane protein 7): located in, IDA (part of epithelial cell; part of cerebral cortex) PMID:14758363

Genes annotated directly: located in, ISO (46):
Klk1b21, Dab1, Dbh, Itpr3, Nos3, Adam17, Ush1c, Duox2, Klk1, Klk1b11, Hsd11b1, Atp2b1, Aqp8, Myo1b, Myo6, Lrp1, Crhr1, Arhgef18, Vldlr, Otof, Slco1a5, Klk1b1, Pdzd2, Klk1b3, Klk1b16,
Ren2, Adam7, Klk1b9, Reg3b, Pebp1, Mgst1, Vcam1, Klk1b22, Klk1b26, Klk1b4, Cdh23, Adcy10, Drd3, Egfbp2, Rapgef3, Klk1b24, Klk1b27, Klk1b5, Atp7b, Umod, Klk1b8

Genes annotated directly: located in, IEA; ISO (4):
Aqp1, Clic4, Ptch1, Ren1

Genes annotated directly: located in, IEA (6):
Pdzk1 Dchs2 Mgam Sis Slc1a1 Cdhr2

Genes annotated directly: located in, ISO; IEA (7):
- Acp3 (acid phosphatase 3)
- Atp6v1c1 (ATPase, H+ transporting, lysosomal V1 subunit C1)
- Hfe (homeostatic iron regulator)
- Slc11a2 (solute carrier family 11 (proton-coupled divalent metal ion transporters), member 2)
- Slc25a27 (solute carrier family 25, member 27)
- Srr (serine racemase)
- Vash1 (vasohibin 1)

Genes annotated directly: located in, ISS; IEA; ISO (4):
- C5ar1 (complement component 5a receptor 1)
- Sipa1l3 (signal-induced proliferation-associated 1 like 3)
- Dpep1 (dipeptidase 1)
- Duoxa2 (dual oxidase maturation factor 2)

GO term: apical part of cell
The region of a polarized cell that forms a tip or is distal to a base. For example, in a polarized epithelial cell, the apical region has an exposed surface and lies opposite to the basal lamina that separates the epithelium from other tissue.
Identifier: GO:0045177
Synonyms: apical region of cell
Parent terms: is a cellular anatomical structure
Child terms with annotated genes: brush border (153); apical plasma membrane (518); apical cytoplasm (6); basal body patch (1)
